Organism: Caenorhabditis elegans
Source: WormBase development annotations

Genes expressed at this stage: WBPaper00040986 (56):
- alr-1 (Homeobox ARX homolog alr-1)
- ama-1 (DNA-directed RNA polymerase II subunit RPB1)
- attf-4 (AT hook-containing protein attf-4)
- C25D7.10 (TPT domain-containing protein)
- C50F7.5 (Basic proline-rich protein)
- cdc-5L (Cell division cycle 5-like protein)
- ceh-16 (Homeobox protein engrailed-like ceh-16)
- ceh-21 (Homeobox protein ceh-21)
- ceh-41 (Homeobox domain-containing protein)
- ceh-43 (Homeobox domain-containing protein;Homeobox protein ceh-43)
- ceh-6 (Homeobox protein ceh-6)
- cep-1 (Transcription factor cep-1)
- cnd-1 (Neurogenic differentiation factor 1)
- dhhc-10 (Palmitoyltransferase)
- die-1 (C2H2-type domain-containing protein)
- dsl-1 (Delta-like protein dsl-1)
- egl-27 (Egg-laying defective protein 27;GATA-type domain-containing protein)
- egl-5 (Homeobox protein egl-5)
- elt-1 (GATA-type domain-containing protein;Transcription factor elt-1)
- elt-6 (Transcription factor elt-6)
- eor-1 (C2H2-type domain-containing protein;Zinc finger protein)
- F21D5.9 (C2H2-type domain-containing protein)
- fkh-4 (Forkhead box protein fkh-4)
- gadr-1 (pseudo)
- ges-1 (Gut esterase 1)
- glp-1 (glp-1/Notch intracellular domain)
- lin-26 (Transcription factor lin-26)
- lin-39 (Homeobox protein lin-39)
- lsy-27 (Zinc finger protein lsy-27)
- mab-5 (Homeobox protein mab-5)
- madf-10 (MADF domain-containing protein)
- mnm-2 (Zinc finger protein mnm-2)
- moe-3 (CCCH-type zinc finger protein moe-3)
- myrf-2 (Myelin regulatory factor homolog 2, N-terminal)
- nfyb-1 (Nuclear transcription factor Y subunit nfyb-1)
- nhr-171 (Nuclear receptor domain-containing protein)
- nhr-23 (Nuclear hormone receptor family member nhr-23)
- nhr-25 (Nuclear hormone receptor family member nhr-25)
- nhr-49 (NR LBD domain-containing protein;Nuclear hormone receptor family member nhr-49)
- nhr-68 (NR LBD domain-containing protein;Nuclear hormone receptor family member nhr-68)
- nhr-69 (Nuclear hormone receptor family member nhr-69)
- pal-1 (Homeobox protein pal-1)
- pgp-3 (Multidrug resistance protein pgp-3)
- pha-4 (Defective pharyngeal development protein 4)
- R144.3 (C2H2-type domain-containing protein)
- rad-54.L2 (Helicase ARIP4;Helicase ATP-binding domain-containing protein)
- rbm-26 (C3H1-type domain-containing protein;RRM domain-containing protein)
- saeg-2 (Suppressor of activated egl-4 protein 2)
- sdz-28 (BTB domain-containing protein)
- sup-37 (C2H2-type domain-containing protein)
- swsn-7 (ARID domain-containing protein;SWI/SNF chromatin remodeling complex subunit swsn-7)
- tbx-8 (T-box transcription factor tbx-8)
- tps-2 (Alpha,alpha-trehalose-phosphate synthase;Trehalose-6-phosphate phosphatase C-terminal domain-containing protein)
- ttx-3 (LIM/homeobox protein ttx-3)
- unc-130 (Forkhead box protein unc-130)
- zip-8 (bZIP transcription factor 8)

Life stage: 454 min post first-cleavage Ce
The time period encompassing the 454th minute post first cleavage at 20 Centigrade with respect to Sulston's lineage tree.
Identifier: WBls:0000565
Parent terms: is a occurrent; is a C. elegans life stage occurring during 1.5-fold embryo; part of 1.5-fold embryo Ce
